Optic Neuropathy, Ischemic
Homo sapiens, Harmonizome dataset HuGE Navigator Gene-Phenotype Associations

Set type: phenotype
Association: gene-phenotype associations by automated GWAS curation
Measurement: genetic association by text-mining

Genes (10):
ACE, AGT, AGTR1, EDN1, F2, F5, HCG26P1, ITGB3, MTHFR, NOS3
